Phenotype: FYPO:0010112
Species: Schizosaccharomyces pombe
Database: PomBase single-locus phenotype annotations
Identifier: FYPO:0010112

Genes whose perturbation gives this phenotype (1):
- pos5 (NADH kinase Pos5): pos5delta (deletion, Substance quantification) PMID:41926382
